cato (cousin of atonal)
Drosophila melanogaster, TFLink, small- and large-scale evidence

Targets (44):
- alc (alicorn)
- CG11247 (uncharacterized protein)
- CG13921 (uncharacterized protein)
- CG13921-RC
- CG1607 (uncharacterized protein)
- CG1888 (uncharacterized protein)
- CG31638 (uncharacterized protein)
- CG3437 (uncharacterized protein)
- CG3552 (uncharacterized protein)
- CG44286 (uncharacterized protein)
- CG4440 (uncharacterized protein)
- CG7183 (uncharacterized protein)
- CG8079 (uncharacterized protein)
- CG8353 (uncharacterized protein)
- CG8360 (uncharacterized protein)
- CG8372 (uncharacterized protein)
- CG8788 (uncharacterized protein)
- CHMP2B (Charged multivesicular body protein 2b)
- Chro (Chromator)
- Ciao1 (Ciao1)
- Dus2 (Dihydrouridine synthase 2)
- E23 (Early gene at 23)
- Fbxl4 (F box and leucine-rich-repeat gene 4)
- Gprk2 (G protein-coupled receptor kinase 2)
- HmgZ (HMG protein Z)
- HPS1 (Hermansky-Pudlak Syndrome 1)
- Hsp27 (Heat shock protein 27)
- l(3)72Dn (lethal (3) 72Dn)
- MFS18 (Major Facilitator Superfamily Transporter 18)
- mRpL23 (mitochondrial ribosomal protein L23)
- mRpL4 (mitochondrial ribosomal protein L4)
- mRpL41 (mitochondrial ribosomal protein L41)
- Nelf-E (Negative elongation factor E)
- osp (outspread)
- ph-p (polyhomeotic proximal)
- Phf5a (PHD finger protein 5a)
- PNPase (Polynucleotide phosphorylase)
- Polr2H (RNA polymerase II, I and III subunit H)
- RluA-1 (RluA pseudouridine synthase 1)
- RpL14 (Ribosomal protein L14)
- sp3 (spermathreecae)
- Ssl1 (Suppressor of stem-loop mutation)
- Tcs5 (Threonyl-carbamoyl synthesis 5)
- Tmx3 (Thioredoxin-related transmembrane protein 3)
